detection of tumor cell
Gallus gallus, Gene Ontology annotations

The series of events in which a stimulus from a tumor cell is received and converted into a molecular signal.

Identifier: GO:0002355
Parent terms: is a response to tumor cell; is a detection of biotic stimulus
Aspect: biological process
Evidence codes: IBA biological aspect of ancestor; IEA electronic annotation

Genes annotated directly (1):
- CRTAM (cytotoxic and regulatory T-cell molecule): involved in, IBA; IEA
